# mitochondrial neurodevelopmental disorder with abnormal movements and lactic acidosis, with or without seizures

Organism: Saccharomyces cerevisiae S288C
Source: Alliance of Genome Resources disease annotations
Evidence codes: IEA electronic annotation

An autosomal recessive intellectual developmental disorder characterized by delayed psychomotor development, intellectual disability, and abnormal motor function, including hypotonia, dystonia, ataxia, and spasticity that has material basis in homozygous or compound heterozygous mutation in the WARS2 gene on chromosome 1p12.

Associated genes (1):
- MSW1 (tryptophan--tRNA ligase MSW1): implicated via orthology, IEA based on WARS2 (Hsa)

Identifier: DOID:0070751
Synonyms: mitochondrial neurodevelopmental disorder with abnormal movements and lactic acidosis and with or without seizures; NEMMLAS; NEURODEVELOPMENTAL DISORDER, MITOCHONDRIAL, WITH ABNORMAL MOVEMENTS AND LACTIC ACIDOSIS, WITH OR WITHOUT SEIZURES
Parent terms: is a autosomal recessive intellectual developmental disorder
